Organism: Mus musculus
Source: miEAA, miRTarBase mature

microRNAs (20):
- mmu-miR-10a-5p
- mmu-miR-10b-5p
- mmu-miR-1195
- mmu-miR-139-5p
- mmu-miR-1946a
- mmu-miR-1970
- mmu-miR-26a-5p
- mmu-miR-298-5p
- mmu-miR-3079-5p
- mmu-miR-3082-5p
- mmu-miR-3089-5p
- mmu-miR-5135
- mmu-miR-546
- mmu-miR-599
- mmu-miR-665-3p
- mmu-miR-706
- mmu-miR-709
- mmu-miR-759
- mmu-miR-804
- mmu-miR-876-5p

microRNA set: Ddhd2
